Organism: Sus scrofa
Source: Gene Ontology annotations
Aspect: biological process
Evidence codes: IEA electronic annotation

Genes annotated directly (1):
- PLA2G2A (phospholipase A2 group IIA): involved in, IEA

Further genes annotated to more specific terms (4):
- PLPP6
- PTPN11 (protein tyrosine phosphatase non-receptor type 11)
- SRC (SRC proto-oncogene, non-receptor tyrosine kinase)
- PTPN6 (protein tyrosine phosphatase non-receptor type 6)

GO term: regulation of neutrophil activation
Any process that modulates the frequency, rate or extent of neutrophil activation.
Identifier: GO:1902563
Parent terms: is a regulation of leukocyte activation
Regulates: regulates neutrophil activation
Child terms with annotated genes: negative regulation of neutrophil activation (3); positive regulation of neutrophil activation (1)
